Organism: Homo sapiens
Source: Harmonizome dataset GO Biological Process Annotations 2015
Set type: biological process

Genes (15):
- CYP1A2 (cytochrome P450 family 1 subfamily A member 2)
- GSN (gelsolin)
- MT1X (metallothionein 1X)
- HMOX1 (heme oxygenase 1)
- OGG1 (8-oxoguanine DNA glycosylase)
- STAR (steroidogenic acute regulatory protein)
- MT3 (metallothionein 3)
- CYP11A1 (cytochrome P450 family 11 subfamily A member 1)
- MT1E (metallothionein 1E)
- MT1F (metallothionein 1F)
- MT1H (metallothionein 1H)
- SOD1 (superoxide dismutase 1)
- AKR1C3 (aldo-keto reductase family 1 member C3)
- MT1G (metallothionein 1G)
- MT1A (metallothionein 1A)

Gene set: cellular response to cadmium ion
Any process that results in a change in state or activity of a cell (in terms of movement, secretion, enzyme production, gene expression, etc.) as a result of a cadmium (Cd) ion stimulus. (Gene Ontology, GO_0071276)
Link: http://amigo.geneontology.org/amigo/term/GO:0071276
